GO term: hemoglobin alpha binding
Species: Bos taurus
Database: Gene Ontology annotations
Description: Binding to a hemoglobin alpha chain.
Identifier: GO:0031721
Parent terms: is a hemoglobin binding
Aspect: molecular function
Evidence codes: IBA biological aspect of ancestor

Genes annotated directly: enables, IBA (5):
- HBE2 (globin, beta, epsilon 2)
- LOC107131172 (hemoglobin fetal subunit beta-like)
- HBE4 (hemoglobin, beta, epsilon 4)
- HBB (hemoglobin, beta)
- HBG (hemoglobin, gamma)
